# sugar-sensing neuron of taste bristle

Organism: Drosophila melanogaster
Source: Alliance of Genome Resources curated wild-type expression

A sugar-sensing neuron that innervates a taste bristle (Montell, 2009). These neurons may also respond to amino acids (Dunipace et al., 2001; Ganguly et al., 2017).

Genes expressed here (4):
- Gr5a (Gustatory receptor 5a): (adult stage, in situ reporter) PMID:20364123; (adult stage, in situ reporter) PMID:23766327; 1 more
- Gr64f (Gustatory receptor 64f): (adult stage, in situ reporter) PMID:26893070
- Ir25a (Ionotropic receptor 25a): (adult stage, immunohistochemistry) PMID:29276056
- Ir56d (Ionotropic receptor 56d): (adult stage, in situ reporter) PMID:30315166

Identifier: FBbt:00100041
Parent terms: is a sugar-sensing neuron; is a bristle sensory neuron
Child terms with annotated genes: sugar-sensing neuron of the leg (1); sugar-sensing neuron of labellar taste bristle (2)
